Organism: Homo sapiens
Source: ChEA3, Enrichr query co-occurrence library
Content: the 300 genes that most often appear with the factor in gene lists submitted for enrichment analysis

Co-occurring genes (299):
EGR1, BHLHE40, FOS, PHLDA1, IGFBP3, ID1, TINAGL1, SOX9, CCN2, AURKB, IER3, KLF4, DUSP6, CCN1, SGK1, TGFBI, DUSP12, GDF15, JUN, HOOK2, DDIT4, CYP1B1, DLEC1, FOXC1, CXXC1,
COL4A1, CCND1, ID3, CXCL10, ADM, KLF5, ATF3, TXNIP, PPARG, CNTN1, DUSP4, PTP4A3, KRT19, FOXF2, LCN2, EPAS1, CSTB, EMP1, BMP2, GJB2, PXDN, MLF2, PCDHB16, SDC4, DSP,
FST, NCOA3, LOXL2, EDN1, ID2, MYC, FN1, THBS1, ERRFI1, CDKN1A, SERPINE1, ZFP36, MAFB, PTGS2, DKK1, NDRG1, SERPINB8, HSPB1, GADD45A, VSIG2, FOXA1, CLDN1, ATP1B1, CEBPB, LGALS3,
JUNB, SLC7A11, WNT5A, ANGPTL4, EFNB2, COL1A1, IGFBP5, KLF6, TGM2, PMEPA1, SLC2A1, PDK4, CA2, KRT18, SERPINE2, DDR2, SLC40A1, TNC, ELF3, HMOX1, OSER1, ANXA1, NR4A2, DUSP5, TIMP3,
RGS2, VEGFA, FOSB, SOX4, GATA6, LAMC2, EPHA2, LAMB3, ADAMTS1, RUNX1, BCL6, KRT7, GATA3, TM4SF1, MT2A, PLAU, CXCL1, ALDH1A3, EHF, DHRS3, CXCL12, EFEMP1, CEBPD, LRIG1, KRT8,
INHBA, TACSTD2, EGR2, EGFR, HOOK1, CXCL2, FZR1, CELSR1, PRNP, FOXA2, ANXA3, SNAI2, COL4A2, ID4, ALDH1A1, CPA4, IRS2, GATD3, CCL2, CXCR4, SOCS3, MECOM, S100A6, TNFAIP3, FOSL1,
TBX3, CEBPA, NRP1, ENC1, SMIM29, ACTA2, BTG2, GADD45B, PLK2, MGST1, CDH2, CAV1, F2RL1, EFNA1, IGFBP2, TNFRSF12A, SOCS2, CCND2, GPRC5A, LGALSL, MRTFA, FGFR3, NT5E, GADD45G, INSIG1,
NFKBIZ, ITM2C, GPNMB, PLPP3, EGLN3, PRDM1, FABP5P1, ZFP36L1, POLR2D, LPAR1, BMP4, VIM, REXO2, APOE, CLU, HTRA1, GJA1, ABCC3, IGFBP4, FLRT3, STC2, TNFRSF21, C3, CITED2, PLAUR,
TGFB2, S100A4, RHOB, SOAT2, IRF1, PLAT, SLC7A5, NFIL3, EPCAM, PMAIP1, ICAM1, NUPR1, MME, JAG1, GPAT3, COL12A1, G0S2, NR2F2, CTSH, LGALS1, PCDH7, CAMK2N1, IRX3, ANXA2, FADS1,
FOSL2, MGLL, GPX3, KLF2, CLDN4, FHL2, INHBB, ASS1, TSPAN8, RRM2, RND3, IGFBP7, SEMA3C, PPL, CD55, THBD, LPL, LOX, MAF, NFKBIA, SOX17, HPGD, FOXD1, ETS2, NIBAN1,
COL3A1, NNMT, PERP, GREM1, SLPI, ETS1, IFITM3, SCNN1A, MAL2, WFDC2, SELENOP, LONP1, LIPG, COL5A1, MSMO1, TMEM158, DCN, DSC3, SPARC, LGALS3BP, NR4A1, LGALS13, EVA1A, GBP2, CTSC,
S100A9, NQO1, FBXO32, PPP1R3C, HBEGF, S100A8, LEF1, COL1A2, ALCAM, PROM1, BTF3P11, ABCA1, AKAP12, KRT80, GEM, EREG, VCAN, H1-2, ITGA6, PRSS23, TOB1, PODXL, FGFR1, TIMP1

Transcription factor: FOXQ1 (forkhead box Q1)
